Organism: Homo sapiens
Source: Harmonizome dataset Pathway Commons Protein-Protein Interactions
Set type: interacting protein
Association: protein-protein associations from low-throughput or high-throughput protein-protein interaction data
Measurement: association by data aggregation

Genes (8):
CCL17, CCL22, CCL3, CCL5, CXCL12, GRK2, GRK3, GRK6

Gene list: CCR4
chemokine (C-C motif) receptor 4. The protein encoded by this gene belongs to the G-protein-coupled receptor family . It is a receptor for the CC chemokine - MIP-1, RANTES, TARC and MCP-1. Chemokines are a group of small polypeptide, structurally related molecules that regulate cell trafficking of various types of leukocytes. The chemokines also play fundamental roles in the development, homeostasis, and function of the immune system, and they have effects on cells of the central nervous system as well as on endothelial cells involved in angiogenesis or angiostasis. [provided by RefSeq, Jul 2008] (NCBI Entrez Gene Database, 1233)
Link: http://www.ncbi.nlm.nih.gov/gene/1233
